RSAD1
Homo sapiens, miEAA, NPInter mature

microRNAs (10):
hsa-miR-548s, hsa-miR-199b-3p, hsa-miR-483-3p, hsa-miR-1228-3p, hsa-miR-145-3p, hsa-miR-3155a, hsa-miR-1972, hsa-miR-205-3p, hsa-miR-199a-3p, hsa-miR-484
